Gene set: QSK
Species: Homo sapiens
Database: Harmonizome dataset Kinase Library Serine Threonine Kinome Atlas
Description: SIK family kinase 3.  (NCBI Entrez Gene Database, 23387)
Set type: kinase
Association: substrate-kinase associations from high-thorughput phosphoproteomics data
Measurement: protein phosphorylation by PSPA

Genes (100):
SPHK2 YLPM1 ARHGAP30 TTN OSBPL7 LMO7 PROB1 TIAM1 RRAD ZDHHC8 ANKRD27 EP300 SNTB2 BSN SKIC2 PIKFYVE CDK17 PLEKHM3 KIF23 PFDN4 TNS3 EIF4G3 EIF4G1 TLK1 KMT2D
SOX5 RECQL4 SELENON FYTTD1 KIAA1614 MYO18A GPSM2 FCMR ZNF609 USP40 SCEL MTFR1L PRR14 CFTR CRTC2 AKAP5 PITPNM1 RAB11FIP1 PAK6 SP140 CERT1 RANBP1 HDGFL2 NAV1 PIM3
MAP1S RPL3 JAKMIP1 SYNE2 FLNA HDAC7 SRCAP RARG NUP98 APC CUX1 AJM1 ATAD2 HNRNPM ZCCHC24 RFFL NCOA6 OTOP3 KLC2 KLC4 FAM91A1 UVSSA KCNN3 KCTD20 TMCC3
NEK6 PPP1R12A SCLT1 GPR174 SMTN NFRKB FAM199X DEF6 MAP3K7 MAST4 NET1 INPP5E PIK3R1 EPN2 CCDC88B PLA2G4C ARFGEF1 FOXO1 RELCH KANK2 SLC24A2 DLG5 NOP58 NOP56 SENP7
